Organism: Drosophila melanogaster
Source: Alliance of Genome Resources disease annotations
Evidence codes: IEA electronic annotation

Associated genes (11):
- acs (arcus): implicated via orthology, IEA based on SLC36A2 (Hsa)
- CG13384 (uncharacterized protein): implicated via orthology, IEA based on SLC36A2 (Hsa)
- CG16700 (uncharacterized protein): implicated via orthology, IEA based on SLC36A2 (Hsa)
- CG32079 (uncharacterized protein): implicated via orthology, IEA based on SLC36A2 (Hsa)
- CG32081 (uncharacterized protein): implicated via orthology, IEA based on SLC36A2 (Hsa)
- CG43693 (uncharacterized protein): implicated via orthology, IEA based on SLC36A2 (Hsa)
- CG4991 (uncharacterized protein): implicated via orthology, IEA based on SLC36A2 (Hsa)
- CG7888 (uncharacterized protein): implicated via orthology, IEA based on SLC36A2 (Hsa)
- CG8785 (uncharacterized protein): implicated via orthology, IEA based on SLC36A2 (Hsa)
- path (pathetic): implicated via orthology, IEA based on SLC36A2 (Hsa)
- polyph (polyphemus): implicated via orthology, IEA based on SLC36A2 (Hsa)

Disease: iminoglycinuria
A renal tubular transport disease characterized by impaired renal tube reabsorption of proline, hydroxyproline and glycine and elevated urine levels of the imino acids and glycine that has material basis in homozygous mutation in SLC36A2 on chromosome 5q33.1 combined with either heterozygous mutation in SLC6A20 gene on chromosome 3p21.31 or homozygous mutation in SLC6A19 on chromosome 5p15.33.
Identifier: DOID:0112265
Parent terms: is a digenic disease; is a renal tubular transport disease
